Organism: Homo sapiens
Source: ChEA3, ENCODE ChIP-seq library
Content: genes bound by the factor in one ENCODE ChIP-seq experiment

Putative targets (1717):
AADAT, AAGAB, AARS2, AATF, ABCA5, ABHD10, ABHD11, ABHD13, ABRAXAS2, ABT1, ACAD10, ACAD8, ACADSB, ACBD3, ACBD5, ACLY, ACOT8, ACOX1, ACOX3, ACP2, ACTR3, ACTR6, ACYP1, ADAT2, ADCK5,
ADGRE5, ADPRS, ADSL, ADSS2, AEN, AFG2A, AFG2B, AFG3L2, AFTPH, AGBL2, AGBL3, AGL, AGPAT1, AHSA2P, AIMP2, AIP, AK9, AKAP10, AKAP17A, AKIP1, AKIRIN1, AKIRIN2, AKR1A1, ALAD, ALG11,
ALG5, ALG6, ALKBH1, ALKBH3, ANAPC1, ANAPC10, ANAPC16, ANKEF1, ANKRD18DP, ANKRD22, ANKRD49, ANKS3, ANO9, AP1G1, AP1M1, AP1M2, AP2B1, AP5M1, APBB2, APBB3, APIP, APOBEC3B, APPL2, APTX, AQR,
ARFGAP1, ARFIP1, ARFIP2, ARHGEF18, ARIH2, ARL1, ARL13B, ARL8B, ARMC1, ARMC10, ARMC7, ARMCX5-GPRASP2, ARV1, ASB1, ASB3, ASB7, ASCC2, ASF1A, ASTE1, ATAD2B, ATF2, ATF6B, ATF7IP2, ATG13, ATG16L1,
ATG4A, ATG4B, ATOX1, ATP5PD, ATP6AP2, ATP6V0A2, ATP6V0D1, ATP6V1C1, ATP6V1E1, ATP6V1H, ATPAF2, ATR, AURKAIP1, AVL9, BABAM1, BACE2, BAG4, BBS10, BBS12, BBS4, BCAT2, BDNF-AS, BIRC2, BIVM, BLCAP,
BLOC1S4, BLOC1S5, BLOC1S5-TXNDC5, BLOC1S6, BLZF1, BMP4, BMS1P4, BNIPL, BORCS5, BPNT2, BRCA1, BRCA2, BRF2, BSDC1, BSG, BTBD10, BTD, BTF3, BUB3, C2CD5, CABIN1, CALM2, CALR3, CAMLG, CAMP,
CANT1, CARS1, CASP4, CBLL1, CC2D1B, CCAR1, CCAR2, CCDC102B, CCDC117, CCDC121, CCDC126, CCDC150, CCDC191, CCDC24, CCDC25, CCDC51, CCDC7, CCDC71L, CCDC77, CCDC82, CCDC83, CCND3, CCP110, CCPG1, CCT3,
CCT4, CCT6B, CCT8, CCZ1, CCZ1B, CD46, CD55, CDC16, CDC27, CDC37, CDC37L1, CDC42, CDC73, CDH1, CDK1, CDK11A, CDK11B, CDK12, CDK5RAP1, CDK5RAP3, CDK7, CDKL3, CDKN2AIP, CEBPZ, CENPC,
CENPK, CENPQ, CEP152, CEP164, CEP192, CEP20, CEP55, CEP83, CERS5, CFAP251, CFAP263, CFAP36, CFAP53, CFAP57, CHCHD1, CHCHD5, CHD8, CHM, CHMP1A, CHPF2, CHTF8, CIAO1, CIAO2A, CIAO2B, CIAPIN1,
CIPC, CIRSR, CISD1, CLASRP, CLCN3, CLDND1, CLEC16A, CLINT1, CLNS1A, CLTA, CLUHP3, CNDP2, CNOT10, CNOT4, CNST, COA4, COASY, COG2, COG3, COG6, COG8, COMMD1, COMMD2, COMMD4, COMMD8,
COMMD9, COPB1, COPG1, COPG2, COPS2, COPS4, COPS9, COQ10B, COQ4, COQ9, COX10, COX16, COX20, COX8A, CPEB3, CPLANE2, CRB3, CRBN, CREB1, CREB3, CREB3L4, CREM, CRLS1, CSAD, CSNK1G1,
CSNK1G3, CST3, CSTF3, CTDSP2, CTDSPL2, CTNNBL1, CTSC, CTU1, CUL4A, CUL7, CUL9, CUTA, CUTC, CWC15, CWC25, CWF19L2, CYB5B, CYB5R4, CYP4V2, DAGLB, DBT, DCAF10, DCAF11, DCAF16, DCAF17,
DCAF7, DCAF8, DCAKD, DCK, DCLRE1C, DCP1A, DCP1B, DCP2, DCTN2, DCTN3, DCTN6, DCTPP1, DCUN1D5, DDA1, DDB1, DDB2, DDOST, DDX19A, DDX20, DDX21, DDX23, DDX39A, DDX46, DDX47, DDX59,
DEF6, DENR, DEPDC4, DEPDC5, DFFA, DHDDS, DHODH, DHX15, DHX33, DHX34, DHX37, DHX57, DHX8, DIMT1, DIS3L2, DKC1, DMAC2, DMAP1, DMRT2, DNAH7, DNAJA3, DNAJB9, DNAJC16, DNAJC17, DNAJC9,
DNAL1, DNM1L, DNTTIP2, DOCK8, DPAGT1, DPH2, DPH3, DPP9, DPY19L4, DRG2, DTWD1, DTYMK, DUS2, DXO, DYNC2I2, DZIP3, E2F4, EARS2, ECHDC2, EDC3, EDC4, EDEM1, EEF1B2, EEF1G, EEF2K,
EFCAB11, EFCAB6, EHD3, EIF2B1, EIF2B3, EIF2D, EIF3D, EIF3E, EIF3G, EIF3H, EIF3I, EIF3K, EIF3M, EIF4EBP2, EIF5B, EIF6, EIPR1, ELAC1, ELMOD2, ELMOD3, ELOC, ELOF1, ELP1, EMB, EMC3,
EMC4, EME2, EMG1, ENOX2, EP400, EPB41L5, EPN1, EPN3, ERCC4, ERCC5, ERICH1, ERLEC1, ERLIN2, ERO1B, ESCO1, ESS2, ESYT1, ETFA, ETFRF1, ETV3, EWSR1, EXD3, EXO1, EXOC1, EXOC4,
EXOC5, EXOSC1, EXOSC3, EXOSC6, EXOSC9, EXTL2, EYA3, FADD, FAM110A, FAM111A, FAM120AOS, FAM174A, FAM43A, FAM50B, FAM76B, FAM86C1P, FAM8A1, FANCC, FANCD2, FANCG, FANCL, FANCM, FASTKD1, FASTKD3, FASTKD4,
FASTKD5, FAU, FBXL4, FBXL8, FBXL9P, FBXO28, FBXO31, FBXO38, FBXO46, FBXW2, FBXW9, FCHSD1, FDFT1, FDPS, FEM1B, FER1L4, FIG4, FIP1L1, FKTN, FLAD1, FNTA, FOXRED1, FPGT, FPGT-TNNI3K, FRA10AC1,
FRG1, FRMD8, FRS2, FSIP1, FUCA1, FUNDC1, FYCO1, FYRD1, G2E3, G6PC3, GABPB1-IT1, GADD45B, GAK, GALE, GALK2, GALNT4, GAPVD1, GAR1, GARRE1, GATAD1, GATB, GATC, GBA1, GBF1, GCC1,
GCLC, GDI2, GEMIN8, GFM1, GFM2, GFPT1, GGCT, GGCX, GGT7, GHDC, GIN1, GLI4, GLIPR1L2, GLRX3, GLT8D1, GM2A, GMEB1, GMIP, GNAI3, GNL2, GNL3L, GNPAT, GNPTG, GNS, GOLGA1,
GOLGA5, GOLM2, GOLT1A, GON4L, GORAB, GOSR1, GOSR2, GPALPP1, GPAM, GPATCH2, GPATCH4, GPBP1, GPR87, GRN, GRPEL2, GRSF1, GSTCD, GSTM4, GTF2A1, GTF2A2, GTF2B, GTF2E2, GTF2F1, GTF2F2, GTF3C5,
GTSE1, GUF1, GUK1, GUSB, GUSBP1, GXYLT1, H1-4, H2AC12, H2AZ1, H3C11, H3C6, H4C1, H4C3, H4C4, HACL1, HARS2, HAT1, HAUS2, HAUS3, HAUS5, HAUS8, HAX1, HCCS, HDHD2, HEATR1,
HEATR5B, HEBP2, HERPUD2, HIBADH, HIF1AN, HIGD2A, HIGD2B, HINT3, HMGCL, HNRNPA1L2, HNRNPH2, HNRNPLL, HNRNPUL1, HPS1, HPS4, HPS6, HSBP1, HSD17B11, HSD17B12, HSPA9, HTATIP2, HUS1, IBTK, ID2, IDE,
IDH3B, IDH3G, IDI1, IDUA, IFI35, IFT20, IFT25, IFT43, IFT46, IFT56, IK, IKBKB, IKZF5, IL18, ING4, INO80B, INO80B-WBP1, INPP5B, INTS1, INTS10, INTS12, INTS9, IP6K2, IPO7, IPO8,
IQCB1, IQGAP3, IREB2, IRF5, IRF7, ISG20, ITCH, ITFG1, JMJD6, JPX, KANSL3, KATNIP, KBTBD4, KBTBD6, KBTBD7, KCTD18, KCTD21, KCTD5, KDM4D, KDM5A, KDM5C, KIAA0040, KIAA0753, KIAA1143, KIAA1586,
KIF11, KIF14, KIF15, KIF16B, KIF23, KIF24, KIF2C, KIFAP3, KIFBP, KLHL20, KRABD4, KRI1, KRR1, KRT19, KXD1, L3MBTL2, LANCL1, LAP3, LARS1, LARS2, LDAF1, LEMD2, LEMD3, LENG1, LEPROTL1,
LIG4, LIN7C, LINC00265, LINC00313, LIPA, LIPT1, LITATS1, LLPH, LMBR1L, LMBRD2, LNX1, LOH12CR2, LONP2, LRCH4, LRRC49, LRRC57, LRRC59, LSG1, LSM4, LTA4H, LTN1, LTV1, LUC7L2, LXN, LYAR,
LYSMD1, LZTFL1, M6PR, MAD2L1, MAD2L1BP, MAGED1, MAGEH1, MAGOH, MAGOHB, MAK16, MAN2B2, MAP3K11, MAP3K13, MAP3K7, MAP9, MAPK14, MAPK1IP1L, MAPKAP1, MAPKAPK3, MAPKBP1, MARCHF7, MARF1, MARS1, MAU2, MBD2,
MBTPS2, MCAT, MCEE, MCM8, MCOLN1, MCRS1, MDN1, MEAK7, MED1, MED10, MED15, MED17, MED18, MED25, MED30, MED31, MED4, MED6, MED8, METAP2, METTL14, METTL18, METTL23, METTL2A, METTL3,
METTL6, MFAP1, MFN1, MICOS10, MIEF1, MIGA1, MINDY3, MIR1538, MIR1539, MIR3175, MIR3928, MIR4453HG, MIR4707, MIR4736, MITD1, MLX, MMAA, MMACHC, MMUT, MOB1A, MOGS, MORC3, MORN2, MOSPD2, MPHOSPH10,
MPZL3, MRFAP1L1, MRM1, MRPL12, MRPL16, MRPL17, MRPL20, MRPL24, MRPL3, MRPL30, MRPL34, MRPL38, MRPL39, MRPL40, MRPL43, MRPL46, MRPL47, MRPL49, MRPL52, MRPL58, MRPS10, MRPS11, MRPS12, MRPS14, MRPS18A,
MRPS21, MRPS25, MRPS26, MRPS31, MRPS33, MRPS7, MSRB1, MTCH2, MTERF1, MTF1, MTF2, MTFR1L, MTFR2, MTG2, MTHFD2L, MTMR14, MTMR9, MTR, MTRF1, MTRR, MTX3, MUL1, MYBBP1A, MYO19, MZT1,
NAA20, NAA35, NAA38, NAA60, NAGPA, NAT10, NAXD, NAXE, NBAS, NCAPH2, NCEH1, NCK1, NCOR1, NDC1, NDOR1, NDUFA1, NDUFA2, NDUFAF1, NDUFB5, NDUFB6, NDUFB7, NDUFS3, NDUFV1, NECAP2, NEDD1,
NEDD4, NEK11, NEMF, NEU3, NFS1, NFX1, NFXL1, NGRN, NICN1, NIF3L1, NIPA2, NKAP, NKIRAS2, NME1, NME7, NOA1, NOB1, NOC3L, NOC4L, NOD1, NOL6, NOL8, NOP10, NOP14, NOP2,
NOP53, NOP58, NPM3, NPRL2, NQO1, NSA2, NSDHL, NSMCE1, NSUN3, NSUN5, NSUN6, NT5C, NTHL1, NUDC, NUDT13, NUDT21, NUDT6, NUDT7, NUDT9, NUF2, NUP133, NUP50, NUP58, NUP85, NUP98,
NUS1, OAS1, OAS3, OCEL1, OGA, OMA1, ORAI3, ORC3, ORC5, ORMDL1, ORMDL2, ORMDL3, OSBPL11, OSBPL7, OSTC, OSTF1, OSTM1, OTUD7B, PAFAH1B2, PAFAH2, PAN2, PARL, PARN, PARS2, PATJ,
PATL1, PCED1A, PCGF1, PCID2, PCYT1A, PDCD11, PDCD6, PDCD7, PDF, PDIA6, PDLIM5, PDSS2, PEMT, PET117, PEX12, PEX14, PEX19, PEX3, PEX6, PGAP2, PGAP3, PGK1, PGS1, PHB2, PHF13,
PHLDA1, PICK1, PIERCE2, PIGG, PIGY, PIH1D1, PIK3C3, PIK3R4, PILRB, PIP4K2B, PIP4K2C, PLA2G6, PLBD2, PLEKHM1P1, PLEKHM3, PLK4, PLPBP, PLRG1, PML, PMM2, PMS2P3, PNPLA2, PNPT1, POC1A, POFUT2,
POFUT3, POGLUT2, POLDIP2, POLDIP3, POLM, POLR1F, POLR2A, POLR2B, POLR2C, POLR2F, POLR2J4, POLR2K, POLR3C, POM121, POM121C, POP5, POT1, PPCDC, PPHLN1, PPID, PPIE, PPIL4, PPP1R8, PPP2R3C, PPP3CC,
PPP6C, PREB, PRICKLE3, PRIM2, PRKAB1, PRKCSH, PRKN, PRMT2, PRMT9, PROCR, PRORSD1P, PROSER1, PRPF18, PRPF19, PRPF38A, PRPF8, PRR13, PRR14L, PRSS22, PSMA2, PSMA3-AS1, PSMA5, PSMA6, PSMB7, PSMC3,
PSMC5, PSMD10, PSMD13, PSMD4, PSMD9, PSME3, PSME3IP1, PSPH, PTK2B, PTS, PUF60, PUM3, PWP1, PYCR2, PYGO2, PYROXD2, RAB11A, RAB25, RAB27B, RAB2B, RAB3C, RAB4B, RAB4B-EGLN2, RAB5C, RAB7A,
RABEPK, RABGEF1, RABL2A, RABL2B, RABL3, RAC1, RAD1, RAD23A, RAD51D, RAD52, RAD54L, RALGAPB, RAMAC, RANBP6, RARS1, RARS2, RBAK, RBBP9, RBM19, RBM27, RBM28, RBM34, RBM45, RBM8A, RCC1,
RCHY1, RECQL, REPS1, RER1, RETSAT, RFC1, RFC3, RFESD, RFT1, RFWD3, RFX5, RGP1, RHBDD2, RHOT2, RICTOR, RIN1, RINT1, RIOK1, RIPK2, RIT1, RLF, RLIM, RMND1, RNASEH1, RNASEH1-DT,
RNF10, RNF113A, RNF121, RNF123, RNF144B, RNF168, RNF185, RNF216, RNF25, RNF4, RNGTT, RNPC3, RPA2, RPAP1, RPAP3, RPF1, RPF2, RPL10A, RPL11, RPL13, RPL13A, RPL13AP5, RPL22, RPL22L1, RPL23,
RPL24, RPL26L1, RPL27, RPL29, RPL36, RPL36A, RPL36A-HNRNPH2, RPL37, RPL37A, RPL39, RPL41, RPPH1, RPRD1B, RPS10, RPS10-NUDT3, RPS14, RPS15, RPS15A, RPS16, RPS19, RPS20, RPS23, RPS26, RPS27, RPS27L,
RPS3, RPS3A, RPS4X, RPS6, RPS6KB2, RPS6KC1, RPS7, RPSA, RRAGA, RRM1, RRN3, RRP1, RRP8, RSL24D1, RWDD2A, S100PBP, SAAL1, SACM1L, SAE1, SAMD8, SAMM50, SAP30BP, SAP30L-AS1, SAR1A, SART1,
SASS6, SCAMP2, SCAND2P, SCAND3, SCFD2, SCLT1, SCNM1, SCO1, SCRN3, SDAD1, SDF2, SDF4, SDHC, SDR42E1, SEC14L1, SEC22B, SEC23IP, SEC24B, SEC24C, SEC31A, SECISBP2, SECISBP2L, SEL1L, SELENOK, SEPTIN7P2,
SEPTIN7P9, SERPINA1, SETD6, SETDB1, SETDB2, SETMAR, SF3A3, SF3B2, SFT2D2, SGO1, SGO2, SGTA, SH2B1, SHKBP1, SHQ1, SIRT2, SIRT4, SIRT7, SKA1, SKAP2, SLC1A5, SLC25A15, SLC25A16, SLC25A20, SLC25A3,
SLC25A38, SLC25A46, SLC25A53, SLC29A2, SLC30A5, SLC30A6, SLC30A7, SLC30A9, SLC35A1, SLC35A3, SLC35B3, SLC37A3, SLC38A9, SLC39A11, SLC4A2, SLC5A6, SLC60A2, SLC75A1, SLC9B1, SLC9D1, SMAD5, SMAP1, SMAP2, SMARCD1, SMC2,
SMIM26, SMNDC1, SMU1, SNAPC3, SND1, SNHG11, SNHG20, SNHG3, SNHG9, SNIP1, SNRNP27, SNRNP48, SNRPB, SNRPB2, SNRPD2, SNRPD3, SNU13, SNX19, SOX4, SP100, SP2, SPA17, SPAG8, SPATA24, SPATA4,
SPC25, SPG21, SPIN3, SPNS1, SPRYD3, SPTLC1, SPTLC2, SPTY2D1, SRBD1, SRFBP1, SRP14, SRP19, SRP72, SRPRA, SRRM2, SSBP1, SSBP2, SSR1, SSR2, SSR3, STAG3L4, STAMBP, STARD13, STAT2, STEAP3,
STEAP4, STK16, STK26, STK36, STK38L, STK4, STN1, STOML2, STX12, STX18, STX18-AS1, STX4, STXBP2, STYX, SUCLG1, SUCLG2, SUGT1P3, SUMO1, SUPT3H, SUPT5H, SWI5, SWT1, SYAP1, SYF2, SYNCRIP,
SYNJ2BP, SYNJ2BP-COX16, SYNRG, SYT11, SZT2, TADA1, TAF11, TAF13, TAF1A, TAF1D, TAF2, TAF7, TANGO6, TBC1D22A, TBC1D7, TBCCD1, TBCE, TBCEL, TCEA1, TCHP, TCP11L1, TECPR1, TEFM, TENT5A, TERF1,
TERF2, TEX10, TFAM, TFE3, TFF3, TFG, TFIP11, TGDS, TGFA, TGS1, THADA, THAP1, THAP5, THAP6, THNSL2, THOC2, THOC5, THRAP3, THSD1P1, THUMPD3, TIAL1, TIMM10B, TIMM17A, TIMM8B, TKFC,
TLN1, TLNRD1, TLR2, TM2D2, TMED10, TMED2, TMED3, TMEM101, TMEM126A, TMEM126B, TMEM127, TMEM129, TMEM14A, TMEM14C, TMEM167B, TMEM170A, TMEM18, TMEM183A, TMEM183BP, TMEM184C, TMEM185A, TMEM203, TMEM208, TMEM223, TMEM234,
TMEM35B, TMEM41A, TMEM41B, TMEM67, TMEM68, TMEM69, TMF1, TMUB1, TMX3, TNFAIP1, TNFSF13, TOGARAM1, TOMM20, TOMM22, TOMM5, TOP3B, TOR1A, TP53TG1, TPK1, TPP1, TPRKB, TRAIP, TRAK2, TRAPPC1, TRAPPC10,
TRAPPC11, TRAPPC4, TRIAP1, TRIM38, TRIM44, TRIM56, TRIM62, TRMT1, TRMT10B, TRMT10C, TRMT1L, TRMT2A, TRMT6, TROAP, TRUB1, TSC22D4, TSEN34, TSLIG3C, TSR2, TTC1, TTC14, TTC17, TTC23L, TTC31, TTC32,
TTC33, TTF1, TTK, TTLL5, TUBA1C, TUBE1, TUBGCP4, TUBGCP6, TUFM, TUSC2, TXNDC12, TXNDC17, TXNL1, TYK2, TYSND1, TYW3, U2SURP, UBA52, UBA6-DT, UBE2D1, UBE2E1, UBE2F, UBE2F-SCLY, UBE2J2, UBE2L3,
UBE2V2, UBE4A, UBL5, UBOX5, UBR1, UBR2, UBXN1, UBXN2B, UBXN4, UBXN8, UEVLD, UFL1, UGDH, UHRF2, UNC45A, UPF2, UPF3B, UQCRFS1, UQCRQ, URM1, UROD, USO1, USP11, USP15, USP30,
USP33, USP39, USP4, USP6NL, UTP14A, UTP20, UTP25, UTP3, UTP4, VAC14, VAMP3, VCPKMT, VIRMA, VMA12, VMA21, VPS11, VPS13B, VPS25, VPS26C, VPS33B, VPS37C, VPS39, VPS4B, VPS50, VPS53,
VPS8, VTA1, VTRNA1-2, WASHC2A, WASHC2C, WASHC2EP, WDPCP, WDR1, WDR17, WDR19, WDR24, WDR31, WDR35, WDR37, WDR45, WDR53, WDR59, WDR76, WDR83OS, WDTC1, WIPF2, WRAP73, WTAP, WWP2, XPO5,
XRCC4, YBEY, YIPF1, YIPF2, YIPF4, YIPF5, YJU2, YJU2B, YKT6, YTHDC1, ZBED11, ZBED8L, ZBTB17, ZBTB24, ZBTB26, ZBTB3, ZBTB40, ZBTB49, ZC3H13, ZC3H15, ZC3HAV1, ZC3HC1, ZCCHC4, ZCCHC7, ZCCHC9,
ZCRB1, ZFAND1, ZFAND4, ZFAT, ZFP14, ZFYVE1, ZG16B, ZMAT5, ZMPSTE24, ZNF107, ZNF112, ZNF136, ZNF138, ZNF141, ZNF142, ZNF155, ZNF16, ZNF160, ZNF180, ZNF182, ZNF184, ZNF195, ZNF197, ZNF20, ZNF202,
ZNF205, ZNF211, ZNF212, ZNF221, ZNF222, ZNF224, ZNF225, ZNF227, ZNF229, ZNF23, ZNF230, ZNF234, ZNF235, ZNF239, ZNF254, ZNF256, ZNF257, ZNF266, ZNF274, ZNF283, ZNF284, ZNF285, ZNF3, ZNF304, ZNF317,
ZNF321P, ZNF324B, ZNF331, ZNF337, ZNF343, ZNF35, ZNF350, ZNF354B, ZNF396, ZNF397, ZNF398, ZNF408, ZNF429, ZNF43, ZNF430, ZNF431, ZNF432, ZNF44, ZNF443, ZNF45, ZNF451, ZNF461, ZNF484, ZNF486, ZNF493,
ZNF512, ZNF517, ZNF528, ZNF530, ZNF549, ZNF551, ZNF552, ZNF554, ZNF563, ZNF569, ZNF573, ZNF576, ZNF585A, ZNF585B, ZNF586, ZNF587, ZNF593, ZNF594, ZNF595, ZNF599, ZNF610, ZNF611, ZNF614, ZNF620, ZNF621,
ZNF629, ZNF669, ZNF680, ZNF681, ZNF684, ZNF689, ZNF691, ZNF692, ZNF700, ZNF724, ZNF726, ZNF737, ZNF738, ZNF761, ZNF767P, ZNF774, ZNF776, ZNF778, ZNF780B, ZNF79, ZNF799, ZNF805, ZNF813, ZNF815P, ZNF829,
ZNF830, ZNF84, ZNF845, ZNF85, ZNF879, ZNF91, ZNF92, ZNHIT6, ZPR1, ZSCAN16, ZSCAN20, ZSCAN21, ZSCAN32, ZSCAN9, ZW10, ZWILCH, ZWINT

Experiment (factor, cell type, genome): ELF1 MCF7 HG19
